# 1.5-FC

Organism: Homo sapiens
Source: Enrichr library Enrichr Users Contributed Lists 2020
Set type: gene lists contributed by users
Resource: https://maayanlab.cloud/Enrichr

Up-regulated or higher (571):
TMPO, NUP153, PARVA, CCDC86, PACS1, NCOR2, ZSCAN22, CENPF, SDAD1, PRCC, BRD2, MAP4K5, SMARCC1, AP3D1, ZC3H8, RBM33, LMNA, ZC3H14, NUCKS1, DCP1A, KAT6A, PAK2, MSH6, DDX47, TROAP,
SSX2, ZNHIT6, LASP1, CANX, PLEKHA6, MICALL2, KPNA3, CFL2, RBM10, ZBBX, SRSF3, EDF1, DFFA, AHCTF1, RPS8, ZC3H4, PFKFB2, SYT7, NME1, BAG6, HNRNPCL4, PDIA6, PCBP2, TMEM40, PHRF1,
LLGL2, CASKIN2, GORASP1, NCAPH, BAZ1A, CASC3, TMCC1, ADAR, HNRNPA1, USP39, PKP3, PEBP1, ERBB2, RAP1GAP, NSUN2, ZDHHC5, MAPKBP1, BAD, RBL2, SF3B2, FOXK1, CDV3, ATN1, KMT2A, DDX10,
TBC1D30, S100A16, FLYWCH2, ZBTB21, RRP15, TRAF2, AEBP2, SSX1, SLC4A1AP, PPP1CB, OSBP, STK11IP, DNM1L, DPM1, TGOLN2, TJP3, SMC4, NCK1, TNS3, G3BP2, PI4KB, PRPF3, EFHD2, CHP1, COPE,
SMG9, OXSR1, RTN4, MARK3, FNBP4, SCFD1, ABI2, ABL2, FBRSL1, SAFB, DOCK7, WDHD1, SPIRE1, UTP3, GAS2L1, FTH1, EIF2A, RPS27, ZHX3, FBXL20, DDX21, MYO18A, TXLNA, SON, PTS,
SOX15, USP36, HSP90AB1, PCYT1A, DNAJC19, SUPT5H, NGDN, NELFA, HTATSF1, STX4, NANS, PDLIM2, HUWE1, PPP1R7, SRRT, NME2P1, PRPSAP2, PRPF38B, YAP1, KIAA1671, PPHLN1, URI1, TFEB, PPIP5K2, GPKOW,
DGCR8, PELP1, ARID3A, SRRM1, PUSL1, RCC1, PMM2, DENND4C, NOP56, SEC24B, CDC26, TPRN, TRA2B, PTPN14, MYCBP2, TOM1L1, IRF2BP2, YRDC, HSF1, ZNF106, SPAG9, ZSCAN29, HDAC5, UBE2J1, CAMSAP3,
ACIN1, TCOF1, ARNT, HNRNPU, THUMPD1, RALGAPA1, ATRX, SNTB2, TKT, PRRC2C, AKT1S1, CCDC12, OCLN, ATAD2, TBC1D2, GYS1, KLC1, PCIF1, HNRNPLL, IRF1, NCCRP1, BICD2, ZBTB7A, RAB11FIP1, SSX7,
KTN1, RBMX, LARP4, RANBP2, SZRD1, DDB2, SUN2, MFAP3L, MDC1, FXR2, SRRM2, TOP2B, STXBP5, ANKRD17, CPSF7, DOCK9, PAWR, PA2G4, NHSL1, PRKRA, LARP7, TFIP11, GATAD2B, CCDC120, HSPB1,
NOP58, HDAC1, KRT18, SSX4B, RSF1, HNRNPCL2, AKT1, RPS27A, TOR1AIP1, ZNF687, UBA1, CLASP2, HNRNPUL2, LRTM3, ZC3H11B, AKAP1, GTF3C3, ARL8A, SSX5, ARID1B, BBX, SPEN, LAD1, ZFP91, CDK12,
MARK2, PPP1R12A, SFSWAP, MYBBP1A, UBN1, PAICS, SF3B1, EXPH5, KCNH7, ZNF652, TRIM29, ARFIP1, WDR77, CLASRP, RPRD2, PRP4K, SUMO1, TOM1, PLEKHF1, PSME2, XPNPEP3, SSH2, DAXX, GTF2IRD1, SUB1,
FGD3, ESF1, MSL3, STRN, HNRNPK, STIM1, SNX17, USP9X, LIMA1, NPM1, RPRD1B, PHIP, PRRC2A, PPL, CHEK2, SSX3, DIP2B, BRD8, HSP90AB3P, ABCF1, OTUD5, SMARCAD1, NME2, XBP1, USP13,
MAP1S, CAD, CDC42BPB, SMARCC2, PAK4, MATR3, UBAP2L, GRB7, SIRPG, PSMD1, PI4KA, EHBP1L1, AKAP3, DENR, MPRIP, ABI1, RBM39, CAMK2G, SLC3A2, RALGAPB, CDK16, CRTC2, ARHGAP35, KDM5C, ARFGAP2,
SSX6P, PWP1, HSP90AA1, NAP1L1, SRSF2, GPATCH4, ANLN, UIMC1, MTMR3, MYH14, ARHGAP32, MAP4, PHC3, LRCH4, SIRT1, SGPP1, ATXN2, STX17, SHROOM3, HNRNPA1L2, ZC3H11A, GABRA1, HDAC7, SASH1, SYAP1,
KIF21A, HNRNPC, PHACTR2, HARS2, NFIB, PXN, RREB1, EIF3H, NFRKB, PRKAR2A, NME1-NME2, USP24, SEC61B, RALBP1, UBR4, SEC31A, EIF4G1, EEF1D, BAIAP2, ARHGEF11, HDGF, ACLY, HNRNPA1L3, DKC1, RAB11FIP5,
PKP4, DSG2, DDX55, TSC2, DDX46, UBE2O, DDX17, SLTM, ZMYND8, AFTPH, MCRS1, ARFGAP3, SSX4, HNRNPCL1, NCAPH2, SRSF1, CARHSP1, PLD1, POLR3E, TBC1D15, RBMS2, GTSE1, RAB3IP, KSR1, NOP2,
FOXK2, PLEC, PPM1H, VCL, BUD13, ERBB3, SIRPB1, TOP2A, THRAP3, PNPLA2, RPS6KA3, PCNP, KRT13, SCAF11, HSP90AA4P, ATAT1, SLK, SSX8P, SIPA1L1, NSFL1C, MEF2A, MCM2, WDR44, RPL4, KIF13B,
NCKAP5L, CCDC43, TACC2, MKI67, MEF2D, AHNAK, CLIP1, PATL1, TJP2, ARHGDIA, SUDS3, CLASP1, BAG3, ECT2, PKP2, CRIP2, ATG9A, SNW1, NHSL3, TBC1D10A, GPS1, BPTF, SAMHD1, BCLAF1, ENSA,
TFPT, SLC7A5, SACK1H, ARHGEF7, PROSER2, ARHGEF16, MEPCE, SIK3, SSX9P, STARD13, SGTA, CALD1, CNOT12, POU2F1, PPM1B, TRPS1, GDI2, MPZL2, CWF19L2, RBBP6, ILKAP, PHACTR4, HTRA1, FOSL2, MAP3K2,
TAF3, GIT1, HIVEP1, NUP88, PAFAH1B2, STT3B, ZNF512B, ZC3HC1, SPTBN1, HIRIP3, PSMA1, SQSTM1, SMARCA4, NFIC, KPNA6, KIAA1143, MBIP, RCOR1, HID1, TTF1, FTSJ3, DSP, SSX2B, PDS5B, PTPN1,
OGFR, RBM15, SCRIB, CASZ1, CTTN, SART3, SYMPK, N4BP2, TRIM16, C2CD2, DDX24, WIZ, PDE8B, TJP1, CDYL, CEP350, ORC6, MORC2, HABP4, STUB1, RFC1, PRRC2B, PUM1, NDRG1, PPP2R5D,
TRIM16L, FAF1, TBC1D9B, TRIP12, MVD, PGK1, CAP1, MTMR2, SRP72, ARHGAP21, SP110, COPB2, OTUD4, SF1, ZNF185, MAPK6, PML, MAP7D3, EIF5B, CCNL1, HMGA1, CIAPIN1, LARP1, PUM2, RBM15B,
PRDM6, BOD1L1, EPS8L1, COIL, MFSD6, SEC16A, THOC2, NIFK, IWS1, NUP214, PPP1R10, PDLIM5, ZRANB2, MAP9, TGM1, KDM5A, CETN2, CHAMP1, EGFR, SRFBP1, PNN
